# TG(20:1(11Z)/20:1(11Z)/22:2(13Z,16Z))

Organism: Homo sapiens
Source: Harmonizome dataset HMDB Metabolites of Enzymes
Set type: metabolite
Association: protein-metabolite associations by manual literature curation
Measurement: association by literature curation

Genes (34):
LIPE, CPT2, MTTP, DGAT2, PNPLA4, APOA1, CES1, APOC3, PLB1, CETP, APOE, LIPA, CPT1A, P4HB, MGLL, CEL, CD36, LIPC, LIPF, DGAT1, MOGAT3, PNLIPRP1, LIPG, MOGAT2, SLC27A1,
PNPLA3, MOGAT1, PNLIP, CPT1B, APOA4, APOB, LPL, PNLIPRP2, APOA5

Link: http://www.hmdb.ca/metabolites/HMDB50518
